Organism: Homo sapiens
Source: Orphanet rare diseases and associated genes

Associated genes (1):
- DDHD1 (DDHD domain containing 1): disease-causing germline mutation(s), PMID:23176821

Disease: Autosomal recessive spastic paraplegia type 28
Autosomal recessive spastic paraplegia type 28 is a pure form of hereditary spastic paraplegia characterized by a childhood or adolescent onset of slowly progressive, pure crural muscle spastic paraparesis which manifests with mild lower limb weakness, gait difficulties, extensor plantar responses, and hyperreflexia of lower extremities. Less common manifestations include cerebellar oculomotor disturbance with saccadic eye pursuit, pes cavus and scoliosis. Some patients also present pin and vibration sensory loss in distal legs.
Identifier: ORPHA:101008
Parent terms: is a Autosomal recessive pure spastic paraplegia
